Organism: Rattus norvegicus
Source: Gene Ontology annotations
Aspect: biological process
Evidence codes: ISO sequence orthology

Genes annotated directly (1):
- Fcer2 (Fc epsilon receptor II): involved in, ISO

GO term: B cell antigen processing and presentation
The process in which a B cell expresses antigen (peptide or lipid) on its cell surface in association with an MHC protein complex.
Identifier: GO:0002450
Synonyms: B lymphocyte antigen processing and presentation; B-cell antigen processing and presentation; B-lymphocyte antigen processing and presentation
Parent terms: is a antigen processing and presentation; part of B cell mediated immunity
